Compound: PD191946
Species: Homo sapiens
Database: Probes & Drugs

Targets (4):
- GYRB: biochemical pActivity 7.4
- KCNH2 (potassium voltage-gated channel subfamily H member 2): biochemical pActivity 5.17
- GYRA: biochemical pActivity 7.4
- SCN5A (sodium voltage-gated channel alpha subunit 5): biochemical pActivity 4.89; cellular pActivity 4.89
